Organism: Bos taurus
Source: Gene Ontology annotations
Aspect: molecular function
Evidence codes: IEA electronic annotation

Genes annotated directly (2):
- FDXACB1 (ferredoxin-fold anticodon binding domain containing 1): enables, IEA
- SPOUT1 (SPOUT domain containing methyltransferase 1): enables, IEA

GO term: rRNA (uridine-N3-)-methyltransferase activity
Catalysis of the reaction: S-adenosyl-L-methionine + rRNA = S-adenosyl-L-homocysteine + rRNA containing N3-methyluridine.
Identifier: GO:0070042
Parent terms: is a N-methyltransferase activity; is a rRNA (uridine) methyltransferase activity
